Organism: Homo sapiens
Source: Harmonizome dataset Allen Brain Atlas Prenatal Human Brain Tissue Gene Expression Profiles
Set type: tissue
Association: gene-tissue associations by differential expression of gene across tissues
Measurement: gene expression by microarray

High expression (964):
OR8B2, OR12D3, HSD11B1, SNRK, AMPH, USP32P1, THEMIS, ALDH3A2, PPP2R3A, MYDGF, MRPS23, PAGE4, EID3, ACOT6, ZNF280B, TBPL1, RPP38-DT, DCAF11, ZNF121, NUDT16L1, CEACAM16, KLK7, KCNAB1, GRIK4, KIT,
ZNF160, RERG, NRP1, PLA2G4F, FYRD1, OR8B3, ZBTB37, FAM163A, PARL, IRF2BP2, GLRX, NUP50, CAMK1D, CYP2F1, C1QTNF2, TRIM74, HPCA, PCDH20, PDE1A, SEC14L5, OR3A1, UGT3A1, ZFPM2, AGFG2, DYNLL1,
TMEM196, RAP1GAP2, PRKCE, TRIM22, ADAMTS3, SLITRK3, TSLIG3A, SEC61B, RASD1, ISLR2, CFLAR, EMX2OS, DCLRE1B, LATS2, OSBP2, AVIL, THBS3, MFSD6L, BPIFA1, DNM1P35, LZTR1, ZNF155, C3orf85, PGBD5, CPN1,
CNST, LYST, ZNF677, TNS4, GLRB, FAM106A, SLC8A1, SMIM43, EDIL3, FREM2, IRF4, ZBTB16, RTN4, NRIP3, OR2A14, ZNF148, SGK1, ZBTB20, NEUROD1, IZUMO4, CUL4A, KLF4, ARHGEF3, IFNA16, LINC02877,
SYNJ2, MOB1B, HMGB4, PP12613, TUBA1C, SPOCD1, WSCD2, LRRC52, ASB11, DNAAF9, IL36R, RBMXL2, DNPEP, GCNT1, ARL17B, TSPAN18, TIPE3, CAV1, RAPGEF1, NTRK3, CAV2, DNAJC30, PTPDC1, PDPK1, HTR4,
RNASE10, ALKAL1, CLSTN2, TECTA, KRT25, ITGA6, PPDPFL, SEMA6B, GABRA2, P2RY6, H4C3, MRPL46, NRP2, TMEM240, GRAMD1B, CD96, RAB9A, AK5, CDK9, TMEM74, ADIPOQ, TCHH, VXN, COQ10A, PPP2R2A,
KCNIP2, CACNG4, SLC17A5, RAP1B, SLIT3, ZDHHC13, SEMA4D, SORT1, ADAMTS2, VWC2, ADAMDEC1, RNF146, SH2D2A, GALNT10, GTPBP2, SAYSD1, SPATA16, COL6A6, ZDHHC23, PPARG, SEMA3E, IZUMO1R, USP6, AOPEP, CCND3,
CDH9, PKP2, GPR162, ADAMTS1, KLHL15, OR3A3, MGAT4C, SLC2A3, HAO2, OR10A6, LDHC, POLR3A, PDE1B, FRG2C, PCDHGA7, EYS, RCBTB2, GALNT12, FZD7, SRD5A3, ABCA13, CPNE2, NIT2, C14orf132, CARTPT,
DLEU2, ALKBH2, LOC646890, B4GALNT1, ASNS, PDGFC, NR4A3, KLHL42, TPCN2, DPP6, FAM149A, ATMIN, NCKAP5, OR1N1, UCN, CHN1, LOC440180, CPE, TAS2R43, ZNF77, ANKRD6, TRIM29, PCOLCE2, TMCC2, PRUNE2,
C10orf53, TNFRSF13C, ABCC10, FASTK, MARCHF1, LINC00626, FAM74A4, VASH2, PRRT1, CAMK1G, DNM1L, MBOAT2, SOHLH2, NAA11, MBOAT7, CCNQP1, FGF5, SGCD, ZBTB2, SEPTIN7P9, TIPE1, RBBP7, LRRC75A, GZMK, KIF5A,
ARMH3, ZNF184, S1PR3, POLR3GL, SNCA, CHRD, SLC22A20P, PARN, NMNAT3, DGKB, SPMAP2, CHRNB2, ZC3H7A, CCDC158, OR52E2, ACO1, ALDH9A1, TMEM198B, UBASH3B, TRIM17, ACTL7B, OSR1, SUSD6, PRDM11, SLC25A28,
PHTF2, DMRT1, BBS4, SULT1A3, ARMC8, CCSER1, PARVA, RAB9B, PLPPR4, NR3C2, NLRP11, AK4, LDHA, DRD1, NPTXR, LYZL1, ACVR1C, GABRR1, ST6GALNAC4, OPCML, LHB, SHISA9, MANEAL, VSTM4, ZDBF2,
ERICH3, ARL8B, IGF2R, USH1C, HSDL1, NRDC, PISD, DKFZP434F142, TNRC6C, LOC649305, EPHA4, AKIP1, EOLA1, LOC256374, DNAJC6, ADGRB2, TTLL13, PSMA6, RARS2, ACAP3, HMGXB3, SDK1, FICD, PSMD2, ORC3,
NT5C2, KLHL2, SBF2, DNAJB11, PPY2P, LRRC55, PRDM8, SCN5A, NUP85, UBE2E3, NELL1, NFIB, CCDC87, DCC, FAM131A, ST8SIA3, AGR2, UMOD, DCUN1D5, PACC1, PPFIBP2, LINC01554, FAR2, DGKG, SRPX,
ZNF271P, SLC10A1, LOC100132319, TEAD1, PNPLA8, METTL6, SLFN13, DSC1, PCDHB18P, PAPSS1, PCDHGB5, KLHDC8A, PTPRG, SLC35A1, LINC01590, SLC43A2, VWDE, CTAGE6, ZFAND2B, APEH, SHISA6, RNF183, USP34, AKIRIN2, POLR3K,
FGFR1, LOC441268, MCU, RXRG, KRT3, LGALS8-AS1, CUBN, SYT14, ASRGL1, SLC30A2, TNFRSF17, RYK, C1GALT1, RXFP4, TRPS1, JADE3, ACVR1B, CHN2, SGCG, CEP15, GSS, VWCE, BAGE3, DHX34, SNX11,
STAT2, COG8, GPX2, NFIA, CCDC157, FLRT3, WEE2-AS1, HYKK, KNOP1, SILC1, SLC35A5, OR52B6, MTPN, CHODL, FAR1, RAB7B, SULF2, ZNF613, TEX261, USH1G, CCDC85B, PYCR2, MPL, PAFAH1B1, SLC25A52,
LDHAL6A, GNMT, MAPRE2, USP32P2, ZNF544, SIPA1L1, RASAL1, PSMB5, SLC2A6, KATNB1, RSPO3, CARMIL3, KLC3, FAT4, VN1R10P, PCF11, TCTA, EBNA1BP2, CAV3, KCNC1, POM121L8P, AKAP13, GALNT18, TMPPE, THOP1,
SUSD1, PNMA6A, RTP5, CDK17, OR4X1, APBA2, SCHIP1, YPLR6490, ZC3HC1, TNFSF4, BRCC3, FSCB, MMP12, CRIPAK, ARHGEF25, VSX2, KBTBD3, GFRA1, SLIT2, RFLNB, PNMA2, CCT2, RFK, TACR2, RNASE9,
FAM238C, PMS2, GRIA3, NAB2, VILL, MSTN, IFT172, CCNJL, MECR, LSAMP, S1PR4, SMYD3, TTC38, DEFB104A, EXOC3L4, B3GALNT2, ORC5, KCNH8, TRIM14, ARHGEF9, STARD4, RSPH9, CSE1L, LOC554206, GTPBP10,
PIGX, VN1R5, C9orf152, CCDC169, SIRT6, RBM11, DHCR24, MED27, METTL16, CCDC166, ARMCX2, PTK2B, ABHD2, SV2A, LOXHD1, LOC284242, RAB11FIP5, TLL2, SLC38A8, CHRNE, GREM2, CFB, ATP9A, TENM2, ATP2C2,
HGSNAT, PTHLH, PTPA, HDGFL1, EFHD1, ZBP1, AADAT, SLED1, GUCY2F, SLC35A3, FAM53A, NDUFS5, RNF216P1, YTHDF3, ARFGAP1, TARBP2, BCL2L1, SYT4, TKTL2, CSNK1G1, SNCB, LONRF1, CEP85L, ENPP5, GPR50,
ZNF641, SEPTIN3, ZFAND6, ARSF, GPRC5D, ESPN, CLCN4, KLF17P1, MYH2, HLA-DMB, OLAH, EI24, GPD2, MPZL2, TMEM205, SP4, IZUMO2, IL36RN, ILDR2, ANKRD30BL, TBC1D23, GPRASP3, TMEM182, OR1C1, GSK3B,
USP18, CLRN2, POPDC3, YBX2, IDH3G, STXBP3, APP, OR6Y1, ETFB, GTPBP8, LANCL1, NKG7, TDRD9, TRPM8, SLC2A3P1, CRSP8P, HOMER1, MORC1, CCT4, ST18, TTLL8, GATA5, TCEA1, PCCB, MOB3A,
SYN2, PHYHIP, NDP, CDADC1, BTN1A1, PCYT2, EFR3B, MRPL52, EMX2, JAK2, HS2ST1, IFT88, GRPR, P4HA2, NBEAL2, ST3GAL4, BTBD10, ENOX1, ERG28, DELEC1, KIAA1549L, KRTAP5-5, RNF144A, NPTX1, PRAMEF7,
OR51I2, ARPC2, FETUB, NIPA1, NPY6RP, PCSK5, LINC01559, GRIN2A, ODF4, HOXD11, EPB41L3, PLEKHO2, TRMU, C4BPB, SVOP, ZNF503-AS1, OR8D1, TIMM23, C9, SLC25A51P1, SH3RF3, SYT9, FRMD1, CDKL1, PIP4K2C,
TMEM198, NDUFS1, STXBP5L, CCDC32, DENND10, FBXO30, CFAP36, BTBD9, THBS4, CEP89, CCDC181, ZBTB40, DSPP, ZNF69, DGKD, EVI2B, SP7, LOC400684, CFAP157, PPP1R9A, ADAM11, ST6GALNAC5, STARD13, ANKRD30BP2, TNP1,
NETO1, DAPK1, PAQR9, LINGO2, STX17-AS1, ZNF322, ARPC5L, TOR3A, FAM74A1, SORD, RXRB, SH3BGR, HAX1, PRKCA, ZNF541, POMT1, MUSK, SLC11A2, TSPAN19, FOSL2, TYW1, SURF4, LOC644762, ABITRAM, GRIA1,
FLJ22184, MRPL41, OR51B5, RNF112, OR13A1, RPGRIP1L, KCNJ6, PIM2, COMMD5, HCRTR1, PDS5B, VSTM1, OR56A5, LYPD1, LAIR2, PEX11B, NME8, CPA6, C1orf185, PRF1, ANGPTL8, R3HCC1, KCNT2, METTL5, WDR77,
GAFA3, NPFF, UBP1, ARMC10P1, MAMSTR, DUSP5, S1PR2, ZMPSTE24, TRIM3, NHERF4, DOCK4, DNAJB13, PI4KB, NPTN, ERC1, CRYAB, GOLGA7B, SIDT1, KRTAP4-6, GLIPR2, MTMR7, PPP6R2, AKAP14, SLC61A1, LOC727799,
MSANTD4, FOXO1, EFCAB5, IL17A, LINC01191, SAP130, OR2D2, RAB22A, ANO10, ANXA13, TMEM53, RAMP2-AS1, TNFSF8, KCNJ14, ZKSCAN8, HYCC1, RPTOR, CCP110, NDUFAF7, PCDHB13, RFPL4A, KIAA0319, SLC36A4, PTPRE, UNC45B,
HCRT, CAMTA2, DGKH, NEUROG1, ACTR3, CATSPER3, TAFA2, COMP, GVINP1, SNHG14, CALHM3, PFDN1, NME9, ASXL2, LNX2, RWDD4, KCNK4, LOC494141, KIF9, GRIK5, WBP11, PSMB1, FBXW11, ATP4A, STAMBPL1,
CXCR2, RFX1, NREP, SEZ6L, TAS2R31, FAM81A, SH2D6, AIDA, DHRS1, TSNAXIP1, IL1RAP, ABCB9, NECTIN3, YTHDC2, LITATS1, HPS6, LCE1B, MAP3K1, RARS1, FBP2, GTPBP4, CBY1, P2RX1, MAP2K7, ADAMTS5,
RAPGEF2, ARHGAP10, SCPEP1, DCTN4, ANXA9, ZNF354C, SPICE1, RAB36, DGKE, CADM1, FMN2, CAMSAP2, C10orf71, PREB, SCAP, EEF1A1P24, ZNF776, TCP11L2, DMRT3, DUOX1, DNAJC12, GNAQ, OCEL1, ZBTB38, CHRND,
LIPT1, ANK3, CYSTM1, SH3RF1, DNAJC5B, MYCBP2, MYOT, PKP1, FCRL3, VASH1, LOC441228, NEGR1, AHCYL2, PAX8-AS1, CACNA1E, PDYN, SLC7A4, FAM209B, MRPS21, MRPS12, SSTR2, SAMD15, PGCKA1, ANTKMT, GLMP,
NPCDR1, POTEF, ACER2, CYSRT1, TXNDC17, TTC31, STX17, C11orf97, KLHL35, ZNF621, ANKRD16, HSPA9, WDR37, FDXR, LINC01126, FAM209A, APLF, GRK2, DENND4A, SFXN1, NSD1, TLE6, THUMPD3, BDNF, FBXO33,
PLPPR1, OPHN1, TRIM24, DUSP3, ZNF597, MXRA5, TLR5, DUOX2, UBE3C, NIN, GSPT2, TMOD2, ZNF354A, VPS36, RBP4, SMIM14, LOC100132005, TNFSF18, PTRH1, HTR3A, PSMD1, CFAP263, SLA2, ADGRV1, CPLX2,
FAM151B, ARL6, CFAP91, RNF187, SLC51B, FAHD1, LOC100131315, PTGFR, LRRN2, ZFP37, CFAP43, SLC30A4, LYSMD2, FAM241B, MRAS, HSF2BP, RSPRY1, PTPRA, NANS, TM7SF3, PRADC1, MRPS17, FBXL22, MRTO4, RRN3P1,
ARL3, TPD52, LOC729732, CRYM, XYLT2, TCEAL5, KCNIP3, CFAP206, PNPLA4, HOXA3, KCNC3, NDST4, ZNF436, IL4

Low expression (623):
ARHGEF28, ZDHHC2, DHRS4-AS1, LAMA5, ATXN1, PLEKHA1, ANKRD20A12P, NUDT9, WDFY1, NINL, FTCDNL1, SIK2, IL1RAPL1, WRN, HMGB3, GALP, ISOC1, LOC100287852, HMGB3P27, SSR3, ACTA2, GALT, POU3F1, HSD17B4, LSM6,
MAP2K3, SLC16A5, FAM20A, MYC, ACKR3, SERPINA3, KIAA1958, STING1, HMGB3P24, OLFML3, MRM1, DHRS7, LDLRAD4, ARID5B, C1RL, ANKRD20A8P, TBX2, YBEY, TMEM65, LOC100130691, SIK1, COL18A1, FOXN3, ADGRA2, EEF2KMT,
MAMLD1, LOC81691, DBP, LOC389765, KCNE4, HMGB3P30, SPSB1, FLJ43681, CRIP1, SDC1, FNBP1, SMAGP, RPE65, TMEM44, DCBLD1, MIF4GD, MACROD1, EDN3, ANKRD20A11P, FRZB, VEGFC, GLCCI1, MITF, TMEM163, KLHL11,
ERAP1, NUAK1, SLC6A12, PRSS22, LIMK2, GCLC, PLEKHG3, FKBP5, ATP10A, CD27, CCDC68, B3GAT1-DT, SLC35F1, GPNMB, ARHGAP29, SP140, MAGEA1, DANCR, PDE8A, FERMT1, SCRT1, PROM1, ST6GAL2, DCBLD2, HMGB3P1,
CITED1, RIPK4, ETV6, TES, POU3F2, HMGB3P6, POU3F3, TOX, CYP20A1, GRB10, HCRTR2, CD300C, BICC1, XAF1, OR6B3, B4GALNT2, FKRP, RABEPK, NACA, MTMR2, LSG1, INHBA, TRIM32, PTGER3, BCL6,
ANK1, LOC648771, CUX1, COL9A3, ARNT, SPRR1B, CRYBA2, RINL, ANKRD20A9P, EIF1B, SLC6A20, LOC493754, MREG, ADGRL2, CHST6, ARSG, DPP10, ENPP2, LDLRAD3, APOL3, PGAP3, CYP7A1, BLTP3B, SLC40A1, CXXC4,
HBBP1, MEIS1, IL32, POU5F1, GGT5, LOC643387, AP1S2, LRRTM4, NTN1, BCAR3, PLAC8L1, MS4A8, ANAPC1P1, DAPK2, PTCH1, MTCL1, FTL, ZNF114, RAB27A, HMGB3P22, PRSS27, KLHL34, ASAP1, KITLG, ISM1,
LRATD2, CITED2, ITGAE, SLC25A24, PYROXD2, MTM1, TLCD2, SLMAP, VSTM2B, TRIOBP, CKMT2, SCARF1, IRF5, DUSP21, GOLGA6L1, MARCHF3, FBLN5, IER5L, LAMA2, GPN2, EIF2D, COL9A2, RBKS, ZKSCAN8P1, HNF4A,
NOBOX, LNPEP, PDE6B, LOC388692, MTRR, CDC26, DUSP6, ST6GALNAC1, SEC23IP, NFKBIZ, YPEL2, SPON2, CHST4, SERPINE2, ROBO2, TRIM77, WNT16, IGSF9B, TMEM255B, SLC27A3, HEXB, SMARCAL1, GABRD, OR14A16, CRNDE,
TPSG1, BARHL1, RUBCNL, KRTAP19-2, USP46, STAT5A, DNAI4, PCSK2, DBX2, DSEL, CRIPTO3, CARD6, LOC439933, HHLA1, MAGEC3, USP26, MYO6, RNF125, CFHR3, FOXE3, BCL2L11, KCNK2, TRIM38, HLA-F-AS1, CALML6,
RNF152, GIMAP2, TIMCC, CYGB, TIMCCP1, BFAR, PARP12, PPIEL, SHE, BAIAP2L2, FITM2, LPAR4, ANKRD20A13P, FHDC1, KCNJ5, CBARP, PCDH11Y, CLVS1, STT3B, CERK, NAALADL1, P3H4, TDRP, APOO, DNER,
SOX8, NECAB3, LSM7, LYL1, FBXO7, GADD45B, SPMIP10, OR10J3, HECW2, ACP4, ARMC12, MED23, SYTL4, TAMALIN, TRIM6, ANKFY1, ATN1, ZNF217, UTRN, ANGPTL4, INIP, SYMPK, SPATA31H1, DCLK3, RBM19,
KATNIP, EMCN, IRAK1, TICAM2, FABP4, SCN11A, ZNF774, GGTLC1, TLCD3A, METTL24, MTMR9LP, PANK2, SPTBN5, VOPP1, FBN1, KIAA0319L, BRICD5, HIF1A, HPD, CHP2, ATL2, RPL8, CAMK2N1, OR10J5, MYADML,
SPANXA2-OT1, RPL23AP7, CNKSR1, CBLC, COX17, GALNT13, GALNT8, EPB41L2, ANXA2, DNAI2, TMEM37, LYSMD1, GSTM2P1, NATD1, ABCB10, CNTN2, SRC, TMEM102, RNASE7, MAN2A2, DNAJA3, PDGFD, WIPI1, CABLES1, COBLL1,
FLJ32790, IAPP, FAM86JP, CRH, EIF4EBP2, SNX5, RASA4CP, TIMM9, PTGIS, CCDC117, CDC23, FAS, KRT10, MYL3, PARP3, GPR88, ZNF695, CAVIN2, FAM222A, FAM218A, TBC1D2, C18ORF21, MAL, SPAG1, SEC16B,
SLC4A1, MRPL33, EXTL3, LOC100133315, CMKLR1, C12orf42, CMTM2, PLXND1, SPRY1, HPDL, NUDT10, CAPN2, LOC341378, RPL12, TM4SF1, FRMD5, RABGEF1, ABCC9, LINC02145, MN1, SPRING1, KCNJ12, WFIKKN1, TTC39C, GRIA4,
POM121L12, NOD2, CFH, PRR16, TOR4A, UNK, PDE9A, RNF114, KCNQ1, RORB, GPRC5A, FLJ37201, GGT2P, FAM120C, STYXL2, SLC25A34, ABCB1, WDR53, CHCHD5, HOOK3, H6PD, POU6F2, SOWAHD, ZNF423, ZAP70,
PTPN6, RPL23A, TEKT5, NDUFB4, SLC7A5, IL4R, MMAB, SLC39A8, SYNJ2BP, ZC3H13, MMRN2, IDUA, CDPF1, ATRNL1, MAST4, CUX2, BMS1P1, PGLYRP4, HSPC081, ADCY7, TNFSF15, TBL1X, RGS13, GSTO1, DEGS2,
LOC100130357, LILRP2, ABHD16B, CDH4, SMIM19, INPP5E, PZP, PBX3, SOD3, APOLD1, UNC13C, COL1A2, NLRP3, RP9, STX11, HAPLN3, OR2V2, PROCR, HEMGN, CLEC14A, LOC400750, CARMIL1, KLRC4, KIF24, CPEB2,
ANXA2P3, DBH, KCNJ2, OPN3, PON3, TBC1D10C, LINC01102, FHIP2B, RPS9, TNN, UQCRHP2, ZNF707, NPRL3, GPR180, USP46-DT, DLEC1, MGP, SLC38A5, ITPR2, DNAH1, C22orf31, BEST3, NUDT7, RCAN3, PLD4,
SLC6A10PB, GLTPD2, IL12RB1, ZSCAN22, CHST7, KCNN4, C1QTNF3, RGS6, ANKRD20A5P, TUFT1, CSAG4, DLX6, N4BP2L1, SVEP1, LHX9, SATB2, CA5A, ADAMTS9, TULP2, SPPL2C, RASGRP1, KPLCE, BTF3P11, RHOG, CASP10,
ATP5MC2, MYO1A, ANKRD2, LOC730183, FZD3, CNTFR, EYA2, TRPM6, NUS1, PLEKHF1, JARID2, KCNQ4, VCPIP1, MSGN1, TMEM201, SFTPA1, PID1, CEMIP, DFFA, TMEM139, CCDC57, ARHGAP18, E2F4, COL3A1, TLE3,
CD68, PPIL2, PHETA2, NACA4P, ZNF713, GCNA, SLC16A13, ITGA1, TC2N, HCP5, LOC645195, NMT2, C1orf21, SLC9A7, MYO1G, BST1, POFUT1, FGFR1OP2, BOLA3, NCF1, ASIC3, EPB41L4A, CRIPTO, EMC3, LOC100190986,
ARHGAP25, UCN2, LRP2BP, IGF2-AS, WNT7A, RPS6KA2, RGMA, FLI1, ALOX5, GGTLC2, PTPRD, IFIH1, ZNF746, CSF2RA, FOXN2, C17orf100, UBAC2-AS1, EGFLAM, GPR137C, PTPRC, PHACTR4, SHROOM1, TAL2, H2BC12, PTGS2,
FAM13A, C1QC, TGIF2LY, RALB, CCL22, P4HA3, AGPAT2, ITIH5, KLHDC1, COL8A2, TWIST1, DDX10P2, GABPB1-IT1, ADCY4, FMO1, PPP2R3B, MRPL48, AFG3L1P, GPR63, IQCN, LILRB2, BIN2, INTS1

Set: stratum pyramidale of rostral CA3
